# oxidative stress resistance: increased (menadione)

Organism: Saccharomyces cerevisiae S288C
Source: Saccharomyces Genome Database phenotype annotations

Genes whose perturbation gives this phenotype (13):
- SCH9 (serine/threonine protein kinase SCH9): unspecified, classical genetics PMID:11292860
- HCM1 (Hcm1p): overexpression, classical genetics PMID:20847055
- MCR1 (cytochrome-b5 reductase): overexpression, classical genetics PMID:11420140
- VHR1 (Vhr1p): null, classical genetics PMID:25887987
- TSA1 (thioredoxin peroxidase TSA1): null, classical genetics PMID:16862604
- TRX2 (thioredoxin TRX2): null, classical genetics PMID:16862604
- SIR2 (NAD-dependent histone deacetylase SIR2): null, classical genetics, chronologically aging cells, stress resistance is increased in aging cells PMID:16286010
- CAM1 (translation elongation factor EF1B gamma): null, classical genetics PMID:17179749
- YHC3 (amino acid transporter YHC3): null, classical genetics, survival increased from 9.9% to 83.4% after 200 min. treatment PMID:17475770; reduction of function, classical genetics, degree of resistance (0) correlates with severity (1) of juvenile neuronal lipofuscinoses (JNCL) or  PMID:17475770; reduction of function, classical genetics, degree of resistance (2) correlates with severity (2) of juvenile neuronal lipofuscinoses (JNCL) or  PMID:17475770; 2 more
- TEF4 (translation elongation factor EF1B gamma): null, classical genetics PMID:17179749
- ALO1 (D-arabinono-1,4-lactone oxidase): overexpression, homozygous diploid PMID:10094636
- YFH1 (ferroxidase): overexpression, classical genetics PMID:19460301
- CYR1 (adenylate cyclase): unspecified, classical genetics PMID:11292860

Parent terms: is a oxidative stress resistance: increased
